Organism: Mus musculus
Source: TFLink, small- and large-scale evidence (part 1 of 4)

Targets (12463):
Ggt1, Zfp683, Slc6a21, Chrne, Cdc42bpb, Gramd1b, Etnppl, Dner, Rplp2, Pmel, Zik1, Brd9, Rsph3b, Tbc1d24, Tbc1d25, Abcg8, Nol4l, Nhlrc4, Tbpl1, Pgs1, Aup1, Asic2, Rabepk, Hddc3, Cldn2,
Marchf8, Mtdh, Ferry3, Prlh, Glcci1, Klk7, Arhgdia, Arhgap31, Cyp27b1, Sra1, Hck, Wasf1, H60b, Oas1h, Prss27, Pou4f1, Yrdc, Ube2e2, Fam161b, Ccdc171, Cdh3, Tmeff2, Zfp641, Trappc13, Bud23,
Zfp385c, Ccnb1, Usf3, Ift122, Rps23, Phkb, Arhgap33, Synj1, Plcxd1, Susd2, Septin2, Neil1, Ints11, Drg2, Abhd17c, Lypd3, Rabgap1, Itpr2, Zfp593os, Poldip2, Unc80, Spg11, Ucp2, Oprd1, Tmem160,
Plxnb3, Pik3ip1, Zfp60, Zmym4, Cks2, Coq6, Trir, Nkx2-1, Cog1, Lrrcc1, Arl6, Phrf1, Figla, Dusp8, Chchd1, Bmp2k, Gosr2, Adgrg6, Sh3bp2, Plpp6, Ighe, Bpifa3, Apob, Apool, Tuba1c,
Psd, Ralgps1, Cdc42bpa, Ubfd1, Zfp791, Poli, Lhx2, Gm26938, Csnk1a1, Lrriq3, Dffa, Itpripl2, Rtn4, Card11, Zgrf1, Ccnd3, Cmpk1, Otx1, Mlh1, Dck, Zfp275, Prickle2, Bacc1, Fip1l1, Hoxa10,
Dock4, Snrpb2, Pld6, Smg8, Cpeb1, Tmem242, Spin1, Ints1, Dcdc2a, Tle5, Ankrd35, Ap3b1, Prkx, Jagn1, Gpbp1l1, Tcf3, Ccn5, Gfap, Acbd5, Lyar, Exoc6b, Pglyrp1, Parm1, Cadps2, Zdhhc16,
Nsun5, Hoxd10, Mfsd11, Pcna, Glt1d1, Ap1ar, Cx3cl1, Phf5a, Il18r1, Cpt2, Cdc34, Ogdh, Klk1, Mpl, Pax1, Repin1, Zfp948, Vwa3a, Glb1l2, Eif6, Mindy1, Zpr1, Notch1, Atad3a, Nisch,
Usp16, Larp6, Spint3, Ppp1r21, Ssr2, Neurl4, Homer3, Timcc, Bsnd, Hdhd5, Abcg5, Prss12, Gng13, Fance, Atn1, Arhgef26, Cfap69, Nup210, Ensa, Fbln5, Rasal2, Xrcc6, Tfap4, Rnf31, Kifc1,
Sppl2a, Gxylt2, Micu2, Zfp830, B3gnt8, Pygm, Cfap61, Sox21, Zfp938, BC024978, Prdm13, Csn3, Ndufa6, Arf2, Timm21, Cavin3, Zfp68, Dohh, Pigl, Mri1, Aplnr, Septin1, Myl12a, P2rx3, Dnajb11,
Snapc4, Fbxo31, Lmcd1, 1700128F08Rik, Vstm4, Klk1b22, Ch25h, Klhl35, Cenpi, Nus1, Rnf141, Snai2, Ttll4, Ggt7, Pogz, Slc5a8, 1810049J17Rik, 9130008F23Rik, Cpne6, Tnfrsf11b, Hnf4a, Rbbp5, Aldh7a1, Pdss1, Slc52a3,
Tssk6, 4930544D05Rik, Vwa8, Marchf4, Ccdc28b, Dimt1, Gpatch11, Sox5, Stip1, Sclt1, Shf, Trim15, Cramp1, Dhx37, Ilk, Bdnf, Abcc10, Kcnk16, Utp18, Adss1, Adprs, Dtx1, Maml3, S1pr5, Tmem216,
Card14, Bdkrb2, Ptcd1, Arhgef1, Polk, Cimap3, Pxn, Tppp, Rpl6, Slc25a27, Mpp3, Gdf11, Shisa9, Paqr9, Tamalin, Oxnad1, Clpx, Etfrf1, Atp6v1a, Zfp329, Ncoa7, Klk1b11, St3gal6, Tradd, Gpr139,
Ebna1bp2, Parp8, Scgb1c1, Atpsckmt, Nav1, Fcsk, Cept1, Ass1, Plekho2, Srarp, Gpr162, Pigq, Atxn10, Colec11, Ebf1, Lama1, Zbtb11, Idh3b, Qng1, Rpl3, Cox15, Tma7, Cdk5rap2, Phactr3, Kcnj5,
Kyat1, Nxph2, Pfn2, Stag1, Rfx4, Bag3, Upk3b, Rasgef1b, Cdt1, Eml5, Arap1, Aloxe3, Mgme1, Scarb1, Saraf, Sidt2, Klk1b5, Apobec1, Nsmce3, Hspa12a, Col2a1, Dad1, Ddx52, Fh1, Phf11,
Gpc4, Zfp180, Slc25a16, Orc3, Gm3625, Epha5, Uchl5, Nlrc3, Scn5a, Slc45a1, Rxfp2, BC024139, Khsrp, Srrd, Shprh, Susd1, Gfod2, Sbds, Smarcc2, Spryd3, Pappa2, Ddb1, Rpl36a, Mmp9, Pofut4,
Nkiras2, Cbx5, Nsun6, Agfg1, Nsl1, Hadha, Mobp, Brcc3, Cpne2, Kcnc4, Ston2, Tnni2, Rpain, Vwa2, Armcx4, Sema4c, Zfp362, Proser2, Otulinl, Lrrc24, Lama3, Cercam, Pkn2, Sema4b, Kirrel2,
Gpr135, Trpc3, Gprin3, Ppil3, Man2b2, Tm9sf2, Ptpn2, Nin, Sntg1, Sphk2, Gm28044, Vps37a, Zwilch, Krtap4-2, Gpaa1, Stc2, Rnf185, Atf7ip, Syna, Rad51b, Tcaf1, Prf1, Zxdc, Acp1, Commd10,
Zmynd12, Taf6l, Pgm2, Pla2g7, Iqgap1, Adcy2, Sox11, Prorsd1, Bmpr1a, C2cd2, Cad, Naa15, Dut, Plekhg6, 2610021A01Rik, Pdhb, Recql4, Ttll10, Ccnh, Gsto2, Git1, Smc2, Afg1l, Cdkn2b, Zdhhc6,
Adamts10, Skic3, Mcrip1, Diablo, Slc6a4, Wfdc6a, Uhrf2, Cnot6, Kif9, Psmb6, Trarg1, Cys1, Fam3c, Cotl1, Nek4, Atp13a2, Sp2, Alas1, Mylk, Sppl2c, Bak1, Gdf10, Rdm1, Ccdc66, Ano9,
Setd6, Sptb, Nfkbil1, Ptgdr2, Rasl10b, Lmf2, Fam53c, Plcxd3, Pcmtd2, Atp1b2, Sike1, Gfra4, Ncam1, Chst11, Dnajc10, Slc30a9, Fam162a, Slc2a9, Dek, Mical1, Cacng2, Tgs1, Arhgap35, Plekhg3, Cul1,
Itk, Aasdhppt, Jag1, Atxn7l2, Glra3, Arid1a, Kpna2, Slc37a2, Mrc2, Rbm15b, Raly, Fbxo45, Taf1c, Krtap9-20, Mterf1a, Prss51, Dnai7, Abcf3, Cpped1, Ecm1, Fah, Josd2, Usp8, Vcf2, Podnl1,
A4galt, Wdr45, Rundc3a, Sephs2, Kcmf1, Sirt4, Brinp2, Peli2, Tmed7, Nkx2-5, Rbx1, Rapgef4, Prpf8, Zfp65, Haus3, Dnajc18, Ada, Ggnbp1, Pik3cb, C1ql4, Scpep1, Hsbp1, Luc7l, Cul2, Mei4,
Satb1, Dcp1b, Tsga10ip, Fam234b, Pdlim5, Ackr4, Fpgt, Thsd4, Tmem8b, Lzic, Sumo3, Nkx2-6, Nkd2, Gabrq, Dusp11, Smim19, Mrs2, Fcho1, Maml1, Csnk1g2, Susd6, Adpgk, Gstm1, Sox17, Hyal3,
Cstb, Sec16a, Pold1, Mta3, Gm42957, Pex11b, Tmem53, Gm5475, Cbln2, Srpk3, Scn9a, Atp6v1g2, Dpf3, Pik3c2a, Parvg, Sack1e, Tesk2, Arfrp1, Tex30, Kirrel1, Smarca1, Vipr1, Zfp128, Cdc40, Jph4,
Zfp236, Nelfcd, Zfp953, Psme2, Mapk8ip2, P4htm, Tbrg4, Trip6, Tnpo2, Mrpl33, Klk1b3, Rbm10, Mllt10, Ptgr2, Ntng2, Psmd8, Gpr143, Atp5mf, Pitx1, P3h2, Pla2g5, Prpf38a, Sbk1, Ndufaf7, Eif2a,
Rcan2, Idua, Tctn1, Cplx1, Zfp821, Oxct1, Macrod2, Pcdhgc3, Atrip, Tcp11x2, Zfp282, Tctn3, Nup37, Capza1, Gdpd5, Zfp704, Krt88, Abhd12, Scp2, Zfp689, Mtap, Tspan13, Creb3, Anxa5, Spcs2,
Tada2a, Nqo1, Szrd1, Hacd1, Orai3, Elapor1, Ca13, Slit1, Arfgef2, Tmem42, Dsn1, Slc35b2, Thada, Ubxn4, Htr2c, Mtif3, Ppm1f, Ccdc24, Cux2, Srgap3, Mecr, Clic1, Atm, 4930558K02Rik, Pdzd7,
Abtb1, Spns2, Igsf11, Tspan2, Zfp516, Ppfibp1, Slc24a5, Tsnaxip1, Safb, Cyren, Clpb, Eif3b, Crbn, Gnl2, Usp33, Bola1, Bbs5, Bspry, Entrep2, Spry2, Ccdc62, Zfp345, Bcar3, Lrrc1, Vps26a,
Tpp2, Tstd1, Rab13, Slc25a12, Knstrn, Plpp4, Tnni3, Ackr3, Nyap1, Stac, Fbxo11, Zbtb40, Maged1, Terf2ip, Ifitm10, Mrpl27, Arg2, Dsc2, Wdr12, Rbmxl1, Pcbd1, Hsd17b2, Sox8, Marchf5, Sqle,
Gab2, Prom2, Wif1, Baz2b, Abhd17b, Abcb9, Gtf2a2, Zmym3, Tom1l2, Adamts7, Arhgap29, Hlf, Rps26, Coro7, Fam174a, Vps26c, Il1rap, S100a6, Cthrc1, Vwa1, Tesc, Snhg11, Ggh, Fyn, Armh1,
Arhgap39, Thap4, Ndufb5, Atp5f1b, Pard6a, H1f5, Pax8, Tmprss12, Pigh, Slc14a1, Plekha2, Rpusd2, Rala, Fgf11, Asb6, Cep104, Garre1, Pde10a, Nadsyn1, Zfp947, H2az2, Plpp2, Ulbp1, Nif3l1, Zfp111,
Aldh16a1, Atp2b4, Smim13, Ubxn2b, Taf13, Rhno1, Kcnj12, Gigyf2, Cdk5rap1, Thy1, Cblc, Gnl3, Akap6, Vmp1, Tmod3, Rab2b, Ints10, Nudt16, Myh14, Pxdc1, Trio, Vps72, Zfp143, Pgap2, Lmod1,
Spag4, Mastl, Timp4, Col9a2, Ttll9, H2ac7, Disp3, Tmem37, Amer2, Tunar, Wbp1l, Sfrp2, D830039M14Rik, Tatdn2, Kif20b, Eps15l1, Cilk1, Pcp4, Pcsk4, Lman2l, Ank, Irx2, Atad5, Ufd1, Srd5a1,
Dtl, Capn15, Phykpl, Znhit3, Washc4, Ripk1, Trh, Nmnat2, Zfp426, Rdh13, Gpr156, Tmem63b, Mrpl39, Cyp26c1, Pdgfc, Slc37a4, Rpp25l, Fzd10, Orc5, Iqcf3, Tmem44, Ap4e1, Napg, Acte1, Mettl28,
Ptger1, Sergef, Spidr, Itga2, Dmwd, Fam110b, Prex1, Vstm2l, Otulin, Haspin, Coq9, Ociad1, Ncaph2, Cyp1b1, Pdk1, Rhobtb2, Ipo4, Prr29, Smdt1, Ift38, Kat5, Tac1, Mbtps1, Epc1, Stxbp2,
Trpa1, Man1b1, Apba1, Ppie, Kiaa0100, Numbl, Hdc, Gtpbp4, Zfp217, Dhps, BC035947, Sox18, Hspe1, Ing3, Atoh8, Pard3, Nptn, Man1c1, Tox3, Sdsl, Atg4d, Chac2, Bhlhe40, Sdhd, Abhd8,
Cln8, Cdc14b, Pla2g12b, Syt11, Vrk3, Gtpbp10, Ppcs, Washc2, Ccdc163, Cpox, Tyro3, Sowahc, Ahcy, Lamtor5, Itm2b, Pbx3, Zcrb1, Prdx3, Kpna7, Cers2, Acvr2a, Ccdc71, Zfp563, Tbc1d14, H3c2,
Zcwpw1, Arpc4, Mgmt, Cdc25a, Hip1, Rmi2, Mad2l1bp, Crtc3, Fam78a, Dnajc3, Dot1l, Pde4dip, Fnbp4, Dctn5, C1qtnf2, B3gnt2, Glrx3, Flt3l, Eif1, Ramp2, Gpc5, Mon1b, Sack1a, Nkain2, Mansc4,
Nhlrc3, Lrrc7, Rnf10, Rps2, Pitx3, Manf, Nmur2, Sec23ip, Zfp819, Atp2b2, Nsmce4a, Sfxn2, Ppfibp2, Crtam, Crabp1, Cxcl10, Whr1, Ucp1, Usp10, Lmf1, Tex19.2, Foxl1, Aqp5, Agk, Bola2,
Spata18, Txndc12, Slc15a1, D3Ertd751e, Rbis, Nfasc, Ptgdr, Pik3c3, Golga7b, Cgn, Taf1d, Mtus2, Elfn1, Mmp16, Txnl4a, Bhlha15, Tmem191, Pter, Elp1, Rdh5, Zfyve27, Dctn6, Cops7a, Ankrd37, Ltf,
Ppp4r1, Cd320, Map1b, Serpina3n, Acsl6, Gbe1, Fth1, Creb3l3, Acp6, Zfp956, Xrcc3, Clpp, Lcn5, Trbv12-2, Tomm7, Popdc3, Samd5, Rilpl1, Zfas1, Trpm1, Tmx1, Rprml, Mrpl22, Ccz1, Dennd5a,
Bicdl2, H1f7, Urm1, Eaf2, Cmss1, Wrnip1, Taf5, Id1, Zfp787, Itsn1, Spice1, Lrrtm1, Phlpp1, Mroh7, Esyt3, Zfp995, Sugt1, Plk1, Plxnb1, Elovl6, Dnal4, Gnao1, Cxxc4, Ankib1, Marveld1,
Lif, Sv2c, Gsc2, Mfn1, Tspan33, Sct, Cabin1, Bcl3, Slc17a8, Ipo13, Dnajc21, Ppef2, Cul7, Gtf2h1, Fcgbpl1, Rgl2, Col13a1, Iqank1, Pradc1, Lrrc58, Fcf1, Ift46, Mettl1, Cep170, Usp18,
Fam229b, Eif2s1, Prkcd, Scg5, Spata7, Degs1, Rab18, Wnt5b, Rab6a, Gak, Adora1, Far2, Asb7, Styxl1, Cpne4, Abhd15, Pja2, Pacsin2, Ak9, Exd2, Armc9, P4hb, Pkdcc, Chmp2a, Mapre1,
Eln, Cfc1, Sh3bp5l, Gdpgp1, S1pr1, Crmp1, Dgat2, Fat4, Skp1, Hpcal1, Arhgef9, Fhip2a, Dnah6, Rnf38, Bpifb2, Eps8l1, Wap, Upf1, Ube2n, Gabbr1, Gsk3b, Drd4, Atg14, Zfyve19, Zswim6,
Myrip, Rab11a, Bank1, Mixl1, Lrrc15, Ephb6, Fam162b, Bod1, Ggta1, Galnt18, Trappc12, Lpgat1, Ckap5, Ipo11, Jhy, Adamtsl5, Snap25, Rps20, Gstp1, Rnf20, Traf5, Slc7a9, Socs7, Pdzd8, Dbh,
Cacng5, Sftpd, Brd1, Bin2, Crybg2, Las1l, Gata3os, Cox6c, Nme9, Cacnb3, Ripply1, Bad, Usp22, Tgfbr1, Washc3, Tcf25, Mapkapk3, Zfp94, Dgcr8, Dynll2, Hcar1, Tvp23b, Dennd6a, Desi1, Kmt5a,
Slc45a3, Zfp37, Septin14, Osgep, Ubr5, Slf2, Mtm1, Serpina6, Ppard, Pid1, Cpsf1, Nabp2, Tk2, Ilf3, Calcr, Wwtr1, Nfia, Zbtb2, Anxa9, Lingo1, Kcng3, Cfap46, Clps, Iqsec2, Slain1,
Prop1, Tyw3, Tpra1, Col18a1, Men1, Atp9a, Man2a2, Clic3, Rbak, Klhdc1, Nr4a2, Slc25a48, Zfp943, Ipo7, Wtip, Npas2, Smad9, Reck, Igfbp4, Tmem117, Abhd14b, Psmd9, Tax1bp3, Ceacam2, Coa3,
Camk2a, Arl4a, Rdx, Gjc1, H2bc27, Fkbp7, Suco, Ccna1, Eno2, Dock10, Xrra1, Aldh4a1, Uxt, Fbxl12, Eipr1, Zfp760, Klhl34, Cwc22, Fbf1, Hmx3, Kdg4, Sult4a1, Utp6, Mindy4, Wasl,
Zfp322a, Aqp6, Ciao3, Tpm2, Opn1sw, Pnpla7, Pxk, Ubqln4, Spp1, Marveld2, Pnck, Gatad2a, Aldh3a2, Zfp456, Bicdl1, Sertad3, Tgm1, Med1, Pfkfb3, Zfp994, Ccdc86, Adamts1, Ctsz, Tbr1, Acsf2,
Hmgb1, Utp11, Tpmt, Gna14, Ak3, Zfp697, Zyx, Fut8, Sorcs1, Klhl12, Gpr165, Nrxn1, Cdk5, Ppib, Zfp950, Btf3, Hacl1, Hs2st1, Zfp462, Elp4, Npr2, Lnx1, Galk1, Tmc6, Cdkn1b,
Riox2, Lratd1, Pah, Cdca7l, Fam151a, Palb2, 4833439L19Rik, Saxo6, Meiosin, Prdx5, Nxnl1, Manbal, Foxj2, Ccdc126, Twf2, Drc4, Panx2, Zfp521, Psmg1, Dtwd2, Slc38a3, Ap1s3, Lss, Zfp488, Icam5,
Ctnna1, Tle2, Magohb, Filip1, Eef2k, Intu, Fam89a, Cnbd2, Plk2, Psma7, Negr1, Snx24, Kctd15, Ubn2, Ctrc, Cln6, Slc43a1, Dctd, Cap1, Lnpk, Dnal1, Spns3, Rbm48, Sumo1, Chat,
Gng7, Dnajb14, Slc34a1, Bglap, Hspb1, Tfpi2, Sh2d5, Dhcr24, Gm9958, Zfp358, Polq, Smim11, Shc2, G3bp2, Fgf1, Id4, Zfp385b, Pnpla2, Zfp280c, Pms1, Ctcf, Dennd11, Kazald1, Psme4, Csnk1e,
Six2, Kif14, Slc41a1, Cherp, Foxo6, Arhgef2, Amhr2, Thbs3, Tet1, Xaf1, Rnf149, Zbtb34, Hspg2, Dop1a, Ap5z1, Helb, Cfap126, Gm14418, Zfp874b, Dennd4c, Icam1, Pak2, Rtf2, Ntm, Urgcp,
Mmachc, Tbc1d1, Mbnl2, Ndn, Epb41, Sun1, Edn3, Nsf, Ltbp4, Stam, Adgrf3, Atp6v1c2, Uso1, Mettl24, Prkd3, Ubr2, Denr, Tsfm, Ncoa2, Pop4, Topbp1, Uba6, Bnipl, Pde6b, Ppp2r3d,
Oas2, Rpl28, Impa2, Pom121, Zfp148, Srebf1, Pdcd6, Atrx, Vstm2b, Rpa3, Lat, Ankk1, Adhfe1, Nefl, Emc9, Lpar3, Tex264, Pole4, Lxn, Cnksr1, Cacna2d3, Tlcd1, Chac1, Zfp942, Gabrb3,
Snapin, Aim2, Mrpl2, Mov10l1, Mkx, Pot1b, Ptgfr, Tmc8, Cep126, Rgs6, Yeats2, Resf1, Rida, Crabp2, Cttnbp2nl, Htr4, Pdcd2, Ptpn9, Efcab15, Thoc7, Pde8b, Trac, Rbfa, Armcx3, Zfp114,
Bcl6, Sf1, Tmem121, Agpat1, Fxr1, Ttk, Suox, Timm17b, Calu, Vax2, Gabra1, Ankrd23, Tead2, Tomm6, Arpp21, Steap1, Pdzrn3, Etnk1, Grhl1, Stox1, Fam3a, Morn2, Gm10762, Rap1gap2, Nsg1,
Rab21, Pgbd5, Espl1, Cyb561a3, Cd81, Pcbp1, Mical3, Ccdc83, Il27ra, Rnf24, Izumo1r, Ddc, Rnf6, Tfap2e, Or6f2, Cd244a, Tmem161a, Slc39a4, Pax5, Fam169a, Cdh24, Rad54l2, Appl1, Dlgap1, Prpsap2,
Tmem239, Dlk2, Snx7, Mief1, Ndufa7, Loxhd1, Ppp1r2, Trim56, Rcsd1, Cox5a, Ccdc124, Rasl11a, Ube2e1, Ino80e, Zfp273, Polr3a, Kcnn1, Slc22a20, H2-Q7, Dync1h1, Cdc16, Bglap3, Vma12, Cks1b, Pdlim3,
Igf2, Hmces, Nup62cl, Rab2a, Zfp446, Zfp653, Snw1, Ube2q2, Pla2g2d, Sfi1, Cmc2, Zfp420, Stau1, Recql, Golga5, Il17rb, Mzt2, Tmem245, P2rx5, Arpc5, Tmem179b, Adgrg5, Tcea3, Tnfrsf22, Gabrr2,
Npnt, Pigv, Wdfy4, S100a4, Wdr86, Ptpn12, Hpd, Nmnat3, Slc13a2, Cbx8, Cd300a, Pnpt1, Mdfic, Tpt1, Yjefn3, Rnf114, Basp1, Alg6, Ttc17, Dxo, Mkks, Epb41l2, Sc5d, Megf11, Sh3yl1,
Ankrd34a, Pecam1, Gigyf1, Tmem234, Atg4c, Cpne8, 1700001O22Rik, Clip3, Snrnp27, Acot13, Unc13c, Spdl1, Zfp82, Fgf23, A230052G05Rik, Crygn, Usp14, Fbxo6, Ranbp9, F2rl1, Ythdc1, A730061H03Rik, Fkbp14, Paip1, Gjc2,
Klk6, Ank2, Sulf2, Krtap17-1, Zfp960, Med25, Rassf4, Dtymk, Gtf2ird2, Npc2, Krt13, Myo3a, Tmem131l, Herc3, Isyna1, Cop1, Cdk4, Flcn, Trabd, Rapgef2, P2rx7, Rpa1, Kcnip4, Eif2ak4, Atp8b4,
Syf2, Dcp2, Ankef1, Map7, Fhl1, Champ1, Myo9b, Btbd9, Ckm, Rab36, Fdxacb1, Klf10, Plgrkt, Nexn, Sf3a1, Smu1, Flii, Wnk4, Nos2, Qprt, Lrrd1, 2310009B15Rik, Wnt11, Shq1, Rpgrip1,
Gnpda1, Grin2d, Mrpl28, Rasl11b, Relch, Tnfrsf25, Eif4a1, Zfp599, Wrap73, Marchf2, Fcgbp, Hspa1a, Zfhx4, Pts, Adgrb3, Tspan4, Vcpip1, Cds1, Wfdc8, Pla2g2c, Mov10, Edrf1, Esr1, Tmco4, Angpt2,
Cycs, Odf2, Atp5f1a, Ambp, Pla2g4b, Arhgap44, Mroh1, Alkbh2, Adarb2, Defb1, Sardh, Sec24b, Tdrp, Cacna1g, Ccdc17, Parvb, Neurog1, Extl3, Eif2ak2, Rps23rg1, Gatb, Shkbp1, Ipo8, Alg9, Dhx29,
Pax9, Stab1, Nfatc2ip, Dhcr7, Pomp, Ubxn11, Pcdh7, Kcns1, Ndrg3, Med30, Ccnd1, Pias4, Tstd3, Hal, Ttll3, Rad52, Btbd3, Serpini1, Sgip1, Ddr1, Ibtk, Aqp7, Alkbh6, Phox2a, Lingo4,
Tmod4, Trim36, Sema3b, Tcp1, Hdac7, Gm26596, Vps45, Kcns3, Cntnap5a, Srsf1, Coq3, Tmem181a, Iqcb1, Oprk1, Elovl1, Pdpk1, Tmem214, Dctn1, Avil, Chrdl2, Kndc1, Pola2, Cdk18, Tcte2, Aldh9a1,
Unc50, Six1, Calm3, Ascc2, Klk1b24, Kbtbd2, Caly, Dlgap3, Bace2, Ctif, Schip1, Aste1, Mycl, Serp1, Ubr4, Cyp4f15, Racgap1, Ldah, Rab15, Sarm1, Tgfbi, Fbxo2, Cdk8, Slc39a3, Dock3,
Zbtb35, Mdp1, P4ha2, Nek10, H2ac6, Rb1, Omp, Tardbp, Itfg2, Phf10, Slc5a6, Cnpy2, Sfxn5, Cat, Sirt7, Cars1, Traj47, Rora, Tnfsfm13, Thoc1, Ceacam19, Rbm24, Gm21981, Kcnk9, Cdkl1,
Or55b4, Mrm3, Selenot, Rbbp7, Drd1, Gtf3c2, Taf7l2, Atl3, Entrep3, Scfd2, Rab3ip, Tnnt2, Lamc3, Setd7, Ptk2b, Hand1, Steap4, Hdac10, Ppp2r5e, Gfer, Lpcat3, Zscan2, Ankrd10, Enah, Golm1,
Dzip3, Kremen1, Bpnt1, S100b, Sdc4, Mex3a, Polr3h, Ndufs6, Rabgap1l, Col6a6, Sv2a, Syt6, Sctr, Eef1b2, Zfp316, Tppp3, Ints9, Zfp296, Tmem177, Capn2, Crip3, Exosc8, Selenov, Ikzf2, Synj2bp,
Mrpl12, Fundc1, Cntn4, Stpg4, Krtap14, Gimap5, Malt1, Gem, Casq2, Arxes1, Mtln, Evc2, Zfp109, Cimip5, BC029722, Arl6ip6, Jmjd1c, Inpp4b, Zfp397, Zfp976, Cnnm2, Lcn10, Tamm41, Phip, Zmynd11,
Amz2, Avp, Mrps17, Tor1b, Tagln3, Apaf1, Cfap53, D330020A13Rik, Sfxn1, Senp6, Actl6b, Nppa, Xtbd1, Mepce, Actr6, Myh7, Smc6, Olig1, Itga2b, Slc29a1, Shisal2a, Tnfsf10, Ripk4, Smarca4, Cwc25,
Smyd2, Egr4, Ica1l, Fbxo32, Ano10, Pde12, Cog2, F10, Acap2, Hmga1, Fstl3, Irf7, Cdk19, Sftpb, Fuca2, Polr1c, Flot1, Brpf1, Gm10778, Dstyk, Comtd1, Tph2, Fam174b, Rbm20, Mast4,
Col5a3, Pnpla5, Nfyb, Nqo2, Spsb3, Mknk2, Cops2, Heatr5a, Mllt6, Acads, Cask, Fam114a2, Isg20, Heg1, Endov, Arid3c, Vps37b, Actr2, Ampd3, Cerk, Pcdh1, Slc15a3, Mmadhc, Itgb4, Nudt9,
Camta2, Adra1d, Laptm5, Ktn1, Ublcp1, Ifitm1, Nek8, Zfp41, Sema6c, Retreg2, Rsf1, Trim62, Katnbl1, Map4k4, Cirbp, Mpig6b, Acp2, 9930022D16Rik, Cox8b, Pdpn, Spic, Sult5a1, Cfap47, Hscb, Hes7,
Lrrc8e, Rtl8b, Fam78b, Zcchc18, Galnt10, Dynlt4, Coq8a, Slc16a8, Carf, Tnks, C4b, Plxnc1, Fam53b, Mal2, Ankrd17, Gls2, Hapln2, Ddx42, Vars1, Nkain4, Ccdc170, F930015N05Rik, Anapc4, Mtnr1b, Rbm12b2,
Serpine1, Tnfrsf9, Ice2, Irf5, Trappc4, Ptpn22, Inpp5b, Dbn1, Tnr, Purb, Inpp1, Ppp2r3a, Zscan21, Vwf, Tmem120a, Zcchc9, Nt5c3b, Nt5e, Zfp609, Lgalsl, Gm5113, Thumpd2, Ablim1, Efcc1, Btla,
Letm1, Plxdc2, Plppr4, Zbtb43, Qdpr, Myo9a, Mcf2l, Ppp2r5a, Arhgef37, Pdgfa, Ccdc85a, Acad11, Pla2r1, Gm49486, Podxl2, Sucla2, Fmn1, Csnk2a2, Ndel1, Tmtc2, Ift57, Amh, Slc6a9, Ppp4r3b, Zfp637,
Isoc1, Ca14, Tbc1d5, Mkrn2, Rere, Pex11g, Ddrgk1, Ero1b, Zdhhc21, Ecel1, Saal1, Ercc1, Svip, Phf21b, Epc2, Khdc4, Rassf9, Fam131b, Map1s, Lmbrd2, Timm8a1, Gli3, Pde3b, Kansl2, Hhex,
Rps4x, Dnajb2, Zng1, Ppp1r26, Pkd1, Dnajc25, Sema5a, Arid4b, Isg20l2, Mark3, Daw1, Alox12b, Ubtd1, Sesn2, Ap3s1, Wnt9b, Hdac6, Tcea1, Ndufv1, Prorp, Bcan, Zfp790, Pigf, Smim30, Supt16,
Mical2, Ptges2, Agtrap, Dctn4, Ttc16, Stpg1, Tmem74b, Eef1akmt3, Flywch1, Snrnp200, Dhx35, Cartpt, Zfp715, Morn4, Igsf9, Irx1, Uxs1, Fgf12, Sybu, Sav1, Magi1, Tex15, Mei1, Hlx, Cers4,
Ndufs5, Mrpl16, H1f8, Pgap6, Tiparp, Akap10, Wdr47, Fhip1b, Oas1a, Tnfaip8, Rbks, Lats2, Wdr89, Siglecg, Deaf1, Bop1, Ankrd24, Nufip2, Vezt, Stat6, Mre11a, Sp100, Gli1, Tmem178b, Tut4,
Pitx2, Thrb, Smim43, Hmgb3, Acy1, Trim63, Tmem271rt, Zfp825, Pou4f3, Astn2, Galr3, Kcnk13, Tgfb1i1, Fnip2, Mak16, Polr1g, Ctnnbip1, Rcor2, Gm28041, Stxbp4, Zfp712, Med21, Gtf2e1, Hibadh, Uba2,
Mark2, Pcbp3, Traf3, Gstk1, Nkiras1, Dnase1l1, Map3k2, Pidd1, Ttc39c, Zfp605, Gys1, Drd5, Coq10b, Per2, Zmym6, Timmdc1, Nckipsd, Ca7, Mab21l2, Fbxo22, Cdh22, Gabra5, Gm9821, Dmd, Zfp146,
Ppp1r8, Arf6, Pnpla3, Klhdc8b, Hoxa9, Sik3, Lmo7, Rfng, Slc38a6, Mplkip, Rsph1, Megf6, Rgs3, Nr2e3, Unk, Slc18a3, Acp5, Ikzf3, Uap1, Osbp, Ldb1, Cmtm5, Mrpl34, Tmem150a, Zfp595,
Ciao1, Fbxl18, Arvcf, Copg1, B230217C12Rik, Steap3, Trabd2b, Rnf208, Hyal2, Fkbp15, Phf11a, Iah1, Rpl37a, Nr1d1, Pomk, Garem2, Lancl3, Eif5a2, Perp, Lefty1, Elp2, Htr5a, Trim42, Pgc, H2ac11,
Rusc2, Mllt11, Tesk1, Sbk2, Pinx1, Efna3, Hgfac, Ppp1r3e, Mpc2, Adar, Fbxl2, Shisa5, Fam168b, Ctf2, St6gal2, Pxylp1, Pkd1l1, Tubgcp3, Wdr26, Nab2, Tmem121b, Maea, Fa2h, Spring1, Dydc1,
Qrich2, Rps9, Fmr1, Skic8, Gpr83, Pknox1, Vldlr, Zmiz1, Emp3, Trafd1, Cabyr, Vac14, Jarid2, Acox2, Snn, Chrna7, Zfp457, Rpl22, Ano7, Rab3b, Utp3, Il12b, Fut4, Ufsp1, Dbt,
Pfdn5, Scube2, Prdm14, Dpm1, Sdc3, Fzd7, Oaf, Acvr2b, Gpi1, Pdk2, Pprc1, Smad4, Thap12, Myo5b, Nr1h3, Abhd10, Cyb5d1, Mapk15, Frg1, Adgrg1, Ctc1, Plb1, Nde1, Tmem222, Tmem163,
Wscd1, Aqp3, Idnk, Fosl2, Epha8, Spp2, Uap1l1, Abt1, Akirin2, Mtss1, Myh6, Pfdn4, Atp6v1f, Trbv16, Galnt11, Ccdc69, Retsat, Tmem266, Mrpl45, Sphk1, Plekhg1, Ptx3, Relt, Cmtr1, Zfp9,
Trnt1, Hs3st3a1, Zswim2, Trak2, Tanc1, Phf7, Anapc16, Trim7, Lrp6, Rars1, Smim45, Rabac1, Gnb1l, Wdr90, St6galnac3, Ptprn2, Synj2, Tmem171, Cep120, Xiap, Dock7, Sox13, Map3k15, Lrrc43, Micall1,
Pold2, Senp2, Galnt2, Cdc42ep2, Ntn5, Slco5a1, Tmem255b, Exoc7, Fam221a, Gm3336, Sez6l, Frs3, Ppp1r14a, Stk11ip, Ccdc92, Rab7, Crlf3, Pop7, Vstm2a, Mipep, Tacr3, Zfp871, Gpr101, Scamp3, Alox5,
Slurp2, Zdhhc5, Afg3l1, Ovol2, Supt5, Dip2a, Abhd17a, Adgra1, Hbs1l, Nxt2, Flvcr1, Ece1, Trappc10, Arhgef3, Ptpn14, Slc25a28, Grn, Ago1, Erich3, Rem2, Cdadc1, Adck2, Prrg1, Ado, Kctd19,
Nedd4, Mga, Rtl6, Col19a1, Hnrnpd, Apbb3, Spata3, Cep85, Zfp574, Ttc3, Cacul1, Atp8b2, Rsrc1, Ddx25, C2cd4b, Fabp5, Fat1, Naa20, Copb1, Slc67a1, Msmp, Abcf2, Tro, Pld2, Fam241b,
Prpf3, Col8a2, Spred2, Mettl15, Txlng, Lrrc8a, Cpt1a, Nr2e1, Kcnab2, Rnps1, Plekho1, Sema6d, Rbl1, Hibch, Sftpc, Cep170b, Gapdh, Prkar2b, Zc3h14, Slc25a22, Cdx1, Areg, Hagh, Ttc34, Carnmt1,
Vwa5b2, Ccdc8, Nes, Zc3h6, Arhgap28, Tmem123, Syt2, Zcchc10, Add3, Mitd1, Zfp866, Dmtn, Cbr3, Dennd2b, Impa1, Asnsd1, Mex3c, Fhod1, Ccdc157, Atp11a, Lag3, Ehd1, 3110082J24Rik, Trim67, Arf1,
Lpar5, Vps33b, Sos2, Limd1, Tomm40, Hoxc13, Fn1, Pnkd, Nudt21, Crtc1, Cep97, Gpr63, Abhd4, Aplp2, Madd, Gpr15lg, Uros, Mmaa, Abca16, Vdac2, Atp5mg, Tspan11, Pik3r4, Defb11, Mcts1,
Coq7, Fgd2, Pstk, Akap12, Slc25a40, Crtac1, Anpep, Eif2s3x, Kcng4, Scnn1a, Pias3, Grm6, Dcdc2b, Cenpq, Mpo, Ociad2, Rcbtb1, Pdcd11, Alg11, Efnb2, Casp6, Frmd8, Scrn1, Stac2, Scml2,
Epb41l4b, Arrb2, Nkrf, Il1rapl1, Brd7, Copb2, Hmga2, Cln5, Thbs1, Ncapg, Pum3, Zfp865, Clic4, Ltbp2, Stx1a, Zfp280b, Psap, Efemp1, Mcm8, Nefh, Rragb, Adamtsl3, Tmem270, Rnf26, Xrn2,
Epha3, Fpgs, Cd79b, Ube3b, Med26, Emc4, Vmn1r4, Efna2, Slc2a4, Htr7, Ip6k2, Fam25a, Nanp, Krtap10-25, Ajuba, P2rx4, Erc1, Phlda1, Eif2b3, Snx5, Klk11, Brk1, Gfpt1, Snrpd2, Il15ra,
Atg13, Tbc1d2, Dao, Zcchc8, Enc1, Six3, Tex29, Nedd8, Ghr, Slc25a4, Dennd1b, Krtap5-1, Zfp1004, Mdga1, Klc1, Fancm, Cebpzos, Prr5, Ndufs3, Csad, Hycc2, Rbm18, Metrnl, 1700029H14Rik, Snx15,
Mylk2, Chchd3, Slc22a7, Prkcsh, Csrnp3, Timm44, Cs, Slco2a1, Gpha2, Kank1, Polr1b, Adgre5, Npy, Rpp21, Ppp2r1b, Rapsn, Maf, Cldn20, Phf12, Mthfr, Mmp15, Med28, Stx18, Bckdk, Galp,
Mospd2, Slc25a36, Shisal1, Srsf2, Katna1, Hmgcl, Zfp874a, Brd10, Filip1l, Epn1, Rhou, Atp8b5, Dmxl1, Hemk2, Rexo4, Tspyl2, Dmrt3, Piezo1, Rpl24, Hs6st3, Aifm3, Tfrc, Ism2, Slc39a8, Ythdf3,
Inava, Klhl15, Dmrtc2, Psmb5, Mrgprf, Tmem201, Gm37240, Nrep, Mrpl23, Zfp846, Creg1, Etnk2, Cxcr2, Trim47, Ppfia2, Pcsk7, Mapk8ip3, Nsrp1, Napa, Kcnc1, Eml4, Bbof1, Dnah1, Lamtor2, Kat2b,
Ikbke, Lrrc59, Dus4l, Dnaaf19, Zfp318, Lhx6, Lyst, C1qb, Tpcn2, Tmc5, Tcf7, Tspoap1, Hyal1, Slc13a3, Cpz, Umad1, Tbc1d15, Blm, Eif3a, Msh6, Rmp64, Agps, Mafb, Kbtbd3, Timm10,
Ism1, Sun3, Atp8b1, Acat2, Gtpbp6, Zmat3, Il22ra1, Sdcbp2, Usp47, Slc11a2, Mael, B3gat1, Cd82, Lrr1, Usp36, Cltb, Mypop, Gga1, Dmgdh, Ephx2, Gprasp1, Emid1, Marchf6, Dgka, Zmynd8,
Tgfb3, Ralgapa2, Dnlz, Eya3, Idi1, B3gnt3, Scart2, Grik5, Serinc2, Recql5, Alg8, Srm, Myh9, Ireb2, She, Gabrb1, Cpne7, Slc5a11, Mrps30, Adra1a, Zfp64, Adgrb1, Prr18, Tpd52, Mtfr1l,
Ercc4, Sgo1, Ash1l, Tdrd5, Zer1, Fbxo25, Mab21l3, Armcx1, Fitm2, Atg9a, Gcn1, Snx4, Flna, Llgl2, A530084C06Rik, Tgfb1, Zbtb39, H2-T13, Calcb, Gm26965, Zfp768, Khnyn, Dhrs1, St14, Gprin2,
Bcl7a, Tor4a, Erbb3, Plekhm3, Fbxo34, Pkp2, Golt1a, Trim21, Wee1, Spata21, Plch2, Mxd1, Dlec1, Slc10a3, Galnt14, Fanci, Lilra5, Cldn34c1, Ctnna2, Cfap44, Hcn3, Elovl3, Sirt3, Map9, Mcm3ap,
Mettl2, Cstf2, Enpp4, Bsdc1, Coxfa4l2, Hunk, Stambp, Lrriq4, Cd34, Cul3, Kif5a, Mdfi, Bpifb5, Nmrk1, Egfl6, Baiap2l1, Hnrnph1, 1500011B03Rik, Morf4l1, Cyb561, Cilp2, Psmg4, Flt4, Bbs12, Spink2,
Frrs1l, Mrps5, Hadhb, Aff4, Map2k7, Cimip4, Nr2c2, Arhgef11, Stk39, Mlycd, Kat14, Avl9, Piwil4, Sf3b6, Apex1, Plekha8, Krt31, Muc3a, Ttc7b, Fnip1, Cops5, Prr15, Ttc28, Khdrbs3, Cd164,
Bcas3, Wdhd1, Vti1a, Sh3glb1, Mto1, Ap4s1, Fkbp8, Macir, Pip4k2c, Mlf1, Pon2, Sds, Esrp2, Myl6, Rnpepl1, Sdhaf2, Fgd5, Fbxo17, Smim26, D16Ertd472e, Hnrnpul1, Timm10b, Cdiptos, Mettl18, Hivep3,
Prtg, Msmo1, Hus1, Pltp, Sack1b, Ugt1a2, Kri1, Myg1, Mbip, Cstf2t, Morf4l2, Tnfrsf8, Trav14d-3-dv8, Slc68a1, Ier5l, Onecut3, Zfp710, Usp38, Akap5, Snrpa1, Inpp5f, Elavl4, Krt15, Smurf2, Dmap1,
Arel1, Il21r, Igsf3, Klhl17, Drg1, Ccn1, Fam219b, Spsb4, Srsf6, Ap2a2, Lcor, Fmnl1, Sptlc1, Ppfia1, Pcdhb1, Mogs, Asb10, Prima1, Tcn2, Lrrc61, Seh1l, Mecp2, Tbcd, Ccl1, Dnajc13,
Hira, Syn2, Letmd1, Ube4b, Osgin2, Rbbp9, Pwp1, Dcaf12, Zcchc7, Tmem63c, Map3k9, Kl, Cwc27, Orai1, Lhb, Mfn2, Ap5s1, Tatdn1, Dpf1, Eefsec, Samm50, Nek3, Syngr2, Atp2a3, Hipk4,
Ugt1a6a, Prelid2, Dop1b, Itgad, Ccl2, Znfx1, AY074887, Pknox2, Tinf2, Zfp799, Parva, Lrrc36, Ears2, Dph7, Tmem43, Klhl22, Derl3, Slfn9, Tbc1d8, Hars2, Ylpm1, Polm, Olfml3, Slc3a2, Mlana,
Slfn5, Slc6a12, Npm2, Slamf1, Dapp1, Ampd2, Oasl1, Pacsin1, Depdc7, Ap4b1, Atp6ap1, Vps37d, Pld3, Mrps23, Txnl4b, C1qtnf1, Gm20683, Mocs1, Suv39h1, Elac2, Syt10, Cyp2ab1, Gm42674, Wdr38, Plekhg5,
Dnaaf1, Sinhcaf, Leo1, Pacs1, Imp3, Atxn1l, Dmtf1, Slc35h1, Krt4, Tuft1, Adamts2, Tdrkh, Rnf121, Tmem170b, Col15a1, Sema4d, Rtn1, Klhl21, Nova2, Tmem126a, Ergic1, Aars2, Eml1, Zdhhc25, Rheb,
Prnd, Cntrob, Itpr1, Tmem183a, Fbxo5, Il19, Etfa, Rbpjl, Tmem88, Stk10, Cyp4f18, Trav13d-4, Bag6, Polh, Rap1gds1, Msantd3, Slc2a13, Cluh, Agbl5, Snap29, Abcc8, Acin1, Lmbr1, Egr1, Birc7,
Anapc5, Crb1, Sertad2, Anxa8, Apol6, Lat2, Adnp, Chst13, Rnf152, Slc25a13, Mtmr10, Lrrc2, Phf8, Spo11, Zfp607b, Shb, Dnttip2, Fmc1, Gm3739, Unc45b, Txndc17, Tmem209, Sec13, Cdc45, Abcd4

Transcription factor: Zic2 (zinc finger protein of the cerebellum 2)
